# Signalling to RAS

Organism: Homo sapiens
Source: Harmonizome dataset Reactome Pathways 2014
Set type: pathway

Genes (34):
- CDK1 (cyclin dependent kinase 1)
- GRB2 (growth factor receptor bound protein 2)
- HRAS (HRas proto-oncogene, GTPase)
- IL6 (interleukin 6)
- IL6R (interleukin 6 receptor)
- IL6ST (interleukin 6 cytokine family signal transducer)
- JAK1 (Janus kinase 1)
- JAK2 (Janus kinase 2)
- KRAS (KRas proto-oncogene, GTPase)
- MAP2K1 (mitogen-activated protein kinase kinase 1)
- MAP2K2 (mitogen-activated protein kinase kinase 2)
- MAPK1 (mitogen-activated protein kinase 1)
- MAPK11 (mitogen-activated protein kinase 11)
- MAPK12 (mitogen-activated protein kinase 12)
- MAPK13 (mitogen-activated protein kinase 13)
- MAPK14 (mitogen-activated protein kinase 14)
- MAPK3 (mitogen-activated protein kinase 3)
- MAPKAPK2 (MAPK activated protein kinase 2)
- MAPKAPK3 (MAPK activated protein kinase 3)
- NGF (nerve growth factor)
- NRAS (NRAS proto-oncogene, GTPase)
- NTRK1 (neurotrophic receptor tyrosine kinase 1)
- PTPN11 (protein tyrosine phosphatase non-receptor type 11)
- RAF1 (Raf-1 proto-oncogene, serine/threonine kinase)
- RALA (RAS like proto-oncogene A)
- RALB (RAS like proto-oncogene B)
- RALGDS (ral guanine nucleotide dissociation stimulator)
- SHC1 (SHC adaptor protein 1)
- SHC2 (SHC adaptor protein 2)
- SHC3 (SHC adaptor protein 3)
- SOS1 (SOS Ras/Rac guanine nucleotide exchange factor 1)
- SRC (SRC proto-oncogene, non-receptor tyrosine kinase)
- TYK2 (tyrosine kinase 2)
- YWHAB (tyrosine 3-monooxygenase/tryptophan 5-monooxygenase activation protein beta)

Link: http://www.reactome.org/PathwayBrowser/#/R-HSA-167044
